Set: Water Transport (GO:0006833)
Species: Homo sapiens
Database: Enrichr library GO Biological Process 2026
Set type: genes annotated to a Gene Ontology biological process
Resource: http://www.geneontology.org/

Genes (18):
- AQP1 (aquaporin 1 (Colton blood group))
- AQP10 (aquaporin 10)
- AQP11 (aquaporin 11)
- AQP2 (aquaporin 2)
- AQP3 (aquaporin 3 (Gill blood group))
- AQP4 (aquaporin 4)
- AQP5 (aquaporin 5)
- AQP6 (aquaporin 6)
- AQP7 (aquaporin 7)
- AQP7B (aquaporin 7B)
- AQP8 (aquaporin 8)
- AQP9 (aquaporin 9)
- AVP (arginine vasopressin)
- CFTR (CF transmembrane conductance regulator)
- MIP (major intrinsic protein of lens fiber)
- NHERF4 (NHERF family PDZ scaffold protein 4)
- SLC5A1 (solute carrier family 5 member 1)
- UPK3A (uroplakin 3A)
